Gene list: PANCREATIC CANCER
Species: Homo sapiens
Database: Enrichr library GWAS Catalog 2025
Set type: genes mapped to variants associated with a trait
Resource: https://www.ebi.ac.uk/gwas

Genes (103):
- EMID1 (EMI domain containing 1)
- SLC6A18 (solute carrier family 6 member 18)
- PKIG (cAMP-dependent protein kinase inhibitor gamma)
- ZNRF3 (zinc and ring finger 3)
- ADAMTS13 (ADAM metallopeptidase with thrombospondin type 1 motif 13)
- RHBDD3 (rhomboid domain containing 3)
- CTRB1 (chymotrypsinogen B1)
- TMEM231 (transmembrane protein 231)
- FAM91A1 (family with sequence similarity 91 member A1)
- ARL4C (ARF like GTPase 4C)
- AP1B1 (adaptor related protein complex 1 subunit beta 1)
- HNF4A (hepatocyte nuclear factor 4 alpha)
- TNS4 (tensin 4)
- SLC6A3 (solute carrier family 6 member 3)
- SLC1A1 (solute carrier family 1 member 1)
- WNT2B (Wnt family member 2B)
- BCAR1 (BCAR1 scaffold protein, Cas family member)
- CHST6 (carbohydrate sulfotransferase 6)
- LPCAT1 (lysophosphatidylcholine acyltransferase 1)
- FLT3 (fms related receptor tyrosine kinase 3)
- ARRDC5 (arrestin domain containing 5)
- ADAT1 (adenosine deaminase tRNA specific 1)
- GTF2H1 (general transcription factor IIH subunit 1)
- CTRB2 (chymotrypsinogen B2)
- KREMEN1 (kringle containing transmembrane protein 1)
- DAB2 (DAB adaptor protein 2)
- TFRC (transferrin receptor)
- SMC2 (structural maintenance of chromosomes 2)
- PAN3 (poly(A) specific ribonuclease subunit PAN3)
- KLF5 (KLF transcription factor 5)
- EDNRA (endothelin receptor type A)
- PRPSAP2 (phosphoribosyl pyrophosphate synthetase associated protein 2)
- TP63 (tumor protein p63)
- DOK2 (docking protein 2)
- NR5A2 (nuclear receptor subfamily 5 group A member 2)
- XBP1 (X-box binding protein 1)
- NOC2L (NOC2 like nucleolar associated transcriptional repressor)
- HNF4G (hepatocyte nuclear factor 4 gamma)
- SUGCT (succinyl-CoA:glutarate-CoA transferase)
- ABO (ABO, alpha 1-3-N-acetylgalactosaminyltransferase and alpha 1-3-galactosyltransferase)
- GRP (gastrin releasing peptide)
- ARID1B (AT-rich interaction domain 1B)
- ETAA1 (ETAA1 activator of ATR kinase)
- MICAL3 (microtubule associated monooxygenase, calponin and LIM domain containing 3)
- KLF14 (KLF transcription factor 14)
- CDX2 (caudal type homeobox 2)
- MKLN1 (muskelin 1)
- TFF1 (trefoil factor 1)
- WDR59 (WD repeat domain 59)
- ROR1 (ROR family WNT receptor 1)
- PDX1 (pancreatic and duodenal homeobox 1)
- URAD (ureidoimidazoline (2-oxo-4-hydroxy-4-carboxy-5-) decarboxylase)
- TMEM170A (transmembrane protein 170A)
- PRLHR (prolactin releasing hormone receptor)
- TAFA5 (TAFA chemokine like family member 5)
- ADGRB3 (adhesion G protein-coupled receptor B3)
- SLC12A7 (solute carrier family 12 member 7)
- CFDP1 (chromatin remodeling protein CFDP1)
- GAS2L1 (growth arrest specific 2 like 1)
- KLF12 (KLF transcription factor 12)
- TSGA13 (testis specific 13)
- ZNF100 (zinc finger protein 100)
- PRKN (parkin RBR E3 ubiquitin protein ligase)
- FA2H (fatty acid 2-hydroxylase)
- NDFIP2 (Nedd4 family interacting protein 2)
- THSD7B (thrombospondin type 1 domain containing 7B)
- CHST5 (carbohydrate sulfotransferase 5)
- RNF43 (ring finger protein 43)
- LDHD (lactate dehydrogenase D)
- CLPTM1L (CLPTM1 like)
- SLC6A19 (solute carrier family 6 member 19)
- SBF2 (SET binding factor 2)
- GRID1 (glutamate ionotropic receptor delta type subunit 1)
- HSCB (HscB mitochondrial iron-sulfur cluster cochaperone)
- HNF1B (HNF1 homeobox B)
- MYO1D (myosin ID)
- GABARAPL2 (GABA type A receptor associated protein like 2)
- BACH1 (BTB domain and CNC homolog 1)
- BRD9 (bromodomain containing 9)
- MYC (MYC proto-oncogene, bHLH transcription factor)
- RASL10A (RAS like family 10 member A)
- KARS1 (lysyl-tRNA synthetase 1)
- TTC28 (tetratricopeptide repeat domain 28)
- FOXQ1 (forkhead box Q1)
- ZFP1 (ZFP1 zinc finger protein)
- RNF149 (ring finger protein 149)
- COPG2 (coat protein complex I subunit gamma 2)
- HNF1A (HNF1 homeobox A)
- NKD2 (NKD inhibitor of Wnt signaling pathway 2)
- ZDHHC11 (zDHHC palmitoyltransferase 11)
- ARL6IP6 (ARF like GTPase 6 interacting protein 6)
- DPP6 (dipeptidyl peptidase like 6)
- CCDC117 (coiled-coil domain containing 117)
- GSX1 (GS homeobox 1)
- PKN1 (protein kinase N1)
- APOB (apolipoprotein B)
- IGFBP4 (insulin like growth factor binding protein 4)
- CHEK2 (checkpoint kinase 2)
- EWSR1 (EWS RNA binding protein 1)
- TRIP13 (thyroid hormone receptor interactor 13)
- BICD1 (BICD cargo adaptor 1)
- TNS3 (tensin 3)
- TERT (telomerase reverse transcriptase)
